# positive regulation of calcidiol 1-monooxygenase activity (GO:0060559)

Organism: Rattus norvegicus
Source: miEAA, GO Annotations indirect mature

microRNAs (1):
rno-miR-203a-3p
